poses
Homo sapiens, Harmonizome dataset GeneRIF Biological Term Annotations

Set type: biological term
Association: gene-biological term associations from literature-supported statements describing functions of genes
Measurement: association by literature curation

Genes (12):
- BST2 (bone marrow stromal cell antigen 2)
- TCF4 (transcription factor 4)
- KCNJ11 (potassium inwardly rectifying channel subfamily J member 11)
- NBN (nibrin)
- MMP1 (matrix metallopeptidase 1)
- MICB (MHC class I polypeptide-related sequence B)
- CXCR4 (C-X-C motif chemokine receptor 4)
- CCR5 (C-C motif chemokine receptor 5)
- GPM6A (glycoprotein M6A)
- CDC6 (cell division cycle 6)
- MRE11 (MRE11 double strand break repair nuclease)
- RAD50 (RAD50 double strand break repair protein)
